# Charcot-Marie-Tooth disease type 2A2B

Organism: Caenorhabditis elegans
Source: Alliance of Genome Resources disease annotations
Evidence codes: IEA electronic annotation

A Charcot-Marie-Tooth disease type 2 characterized by onset of peripheral neuropathy in the first years of life that has material basis in homozygous or compound heterozygous mutation in the MFN2 gene on chromosome 1p36.22.

Associated genes (1):
- fzo-1 (Transmembrane GTPase fzo-1): implicated via orthology, IEA based on FZO1 (Sce), MFN2 (Hsa)

Identifier: DOID:0111557
Synonyms: AR-CMT2, Ouvrier type; autosomal recessive Charcot-Marie-Tooth disease, Ouvrier type; axonal Charcot-Marie-Tooth disease, autosomal recessive, type 2A2B; axonal Charcot-Marie-Tooth disease, type 2A2B; CHARCOT-MARIE-TOOTH DISEASE, AXONAL, AUTOSOMAL RECESSIVE, TYPE 2A2B; CMT2A2B
Parent terms: is a autosomal recessive disease; is a Charcot-Marie-Tooth Disease Type 2A2
